Drug targets in DrugBank (Homo sapiens), drug, status and target genes

Pyrethrum extract (approved): NR1I2
Rifampin (approved): NR1I2
Rifaximin (approved): NR1I2
Ritonavir (approved): NR1I2
SR12813 (experimental): NR1I2, HMGCR
Troleandomycin (approved): NR1I2
16,17-Androstene-3-Ol (experimental): NR1I3
Doxylamine (approved): NR1I3, CHRM1, HRH1
Meclizine (approved): NR1I3, HRH1
beta-Naphthoflavone (experimental): NR2F1, AHR, CYP1B1, ESRRA, ESR1
AZD-5423 (status not stated): NR3C1
Alclometasone (approved): NR3C1, SERPINA6
Aldosterone (experimental): NR3C1, NR3C2, SLC12A1
Beclomethasone dipropionate (approved): NR3C1
Betamethasone (approved): NR3C1
Betamethasone phosphate (approved): NR3C1, ANXA1
Budesonide (approved): NR3C1, ANXA1
Ciclesonide (approved): NR3C1, SERPINA6
Clobetasol propionate (approved): NR3C1, NR3C2, ANXA1
Clobetasone (approved): NR3C1
Clocortolone (approved): NR3C1, PLA2G1B
Corticosterone (experimental): NR3C1, NR3C2, HSD11B1, NCOA1
Cortivazol (status not stated): NR3C1
Deflazacort (approved): NR3C1
Diflorasone (approved): NR3C1, PLA2G1B
Difluocortolone (approved, withdrawn): NR3C1, ANXA3
Difluprednate (approved): NR3C1, ANXA1
Etiprednol dicloacetate (status not stated): NR3C1, IL1B
Exicorilant (status not stated): NR3C1
Fludrocortisone (approved): NR3C1, NR3C2, AR
Flunisolide (approved): NR3C1
Fluocinolone acetonide (approved): NR3C1, ANXA2, ANXA3, ANXA4, ANXA5, ANXA1, PLA2G1B
Fluorometholone (approved): NR3C1
Fluoxymesterone (approved, illicit): NR3C1, HSD11B2, ESR1, AR
Hexane-1,6-Diol (experimental): NR3C1, HRAS, PLA2G1B
Hydrocortamate (approved): NR3C1
Hydrocortisone (approved): NR3C1, ANXA1
Hydrocortisone aceponate (experimental): NR3C1, HSD3B1, HSD11B2, ANXA1
Hydrocortisone acetate (approved): NR3C1, HSD3B1, HSD11B2, ANXA1
Hydrocortisone butyrate (approved): NR3C1, HSD3B1, HSD11B2, ANXA1
